Organism: Homo sapiens
Source: Harmonizome dataset Pathway Commons Protein-Protein Interactions
Set type: interacting protein
Association: protein-protein associations from low-throughput or high-throughput protein-protein interaction data
Measurement: association by data aggregation

Genes (3):
ERAL1, PPARG, RXRA

Gene list: ALOX15B
arachidonate 15-lipoxygenase, type B. This gene encodes a member of the lipoxygenase family of structurally related nonheme iron dioxygenases involved in the production of fatty acid hydroperoxides. The encoded protein converts arachidonic acid exclusively to 15S-hydroperoxyeicosatetraenoic acid, while metabolizing linoleic acid less effectively. This gene is located in a cluster of related genes and a pseudogene that spans approximately 100 kilobases on the short arm of chromosome 17. Alternatively spliced transcript variants encoding different isoforms have been described. [provided by RefSeq, Jul 2008] (NCBI Entrez Gene Database, 247)
Link: http://www.ncbi.nlm.nih.gov/gene/247
